Organism: Rattus norvegicus
Source: Rat Genome Database disease ontology annotations
Evidence codes: ISO sequence orthology; ISS sequence or structural similarity

Genes annotated directly (2):
- Serpinb7 (serpin family B member 7): ISO PMID:16782060
- Serpini1 (serpin family I member 1): ISO from CTD; ISO from OMIM; ISO from ClinVar PMID:10517635; 1 more

Disease: familial encephalopathy with neuroserpin inclusion bodies
A neurodegenerative disease that is characterized by intraneuronal inclusions of mutant neuroserpin resulting in progressive encephalopathy, dementia and seizures and has material basis in a mutation in the SERPINI1 gene inherited in an in autosomal dominant pattern.
Identifier: DOID:0050831
Synonyms: familial dementia with neuroserpin inclusion bodies; familial encephalopathy with Collins bodies; FENIB; SERPINI1-related disorder
Parent terms: is a autosomal dominant disease; is a Nervous System Heredodegenerative Disorders; is a Myoclonic Epilepsies
